Organism: Dictyostelium discoideum
Source: Gene Ontology annotations
Aspect: biological process
Evidence codes: IBA biological aspect of ancestor

Genes annotated directly (3):
- mcfB (EF-hand domain-containing protein): involved in, IBA
- mcfA (mitochondrial substrate carrier family protein): involved in, IBA
- mcfV (mitochondrial substrate carrier family protein): involved in, IBA

Further genes annotated to more specific terms (5):
mcfQ, ancA, mcfW, DDB_G0269602, abcB3

GO term: adenine nucleotide transport
The directed movement of adenine nucleotides, ATP, ADP, and/or AMP, into, out of or within a cell, or between cells, by means of some agent such as a transporter or pore.
Identifier: GO:0051503
Parent terms: is a purine nucleotide transport
Child terms with annotated genes: ADP transport (2); ATP transport (2); NAD transport (2); 3'-phosphoadenosine 5'-phosphosulfate transport (1); cAMP transport (1); AMP transport (1)
